Relations of Homo sapiens TNFRSF11A in curated interaction databases, through Pathway Commons

TNFRSF11A interacts with CBL (HPRD) [PMID 11406619]; CBLB (HPRD) [PMID 11406619]; CUL3 (BioGRID) [PMID 35563538]; DDX39A (BioGRID) [PMID 32393512]; EGFR (IntAct/BioGRID) [PMID 29844572]; FHL2 (HPRD) [PMID 16184196]; GAB2 (HPRD) [PMID 15750601, 17053833]; MAP3K7 (BioGRID/HPRD) [PMID 11809792]; NXF1 (BioGRID) [PMID 22658674]; RACK1 (BioGRID) [PMID 26038599]; SEC61B (BioGRID) [PMID 32788342]; SP1 (BioGRID) [PMID 22266860]; SRC (HPRD) [PMID 10635328]; TAB2 (BioGRID/HPRD) [PMID 11809792]; TMPRSS15 (IntAct) [PMID 23954298]; TNFRSF11B (IntAct) [PMID 14741739, 23333834]; TNFRSF1B (BioGRID) [PMID 36185580]; TNFSF11 (IntAct/HPRD) [PMID 9367155, 9520411, 10080918, 14741739, 20483727, 22664871]; TRAF1 (BioGRID/HPRD) [PMID 9774460, 9852070, 10025951, 10635328]; TRAF2 (IntAct/BioGRID/HPRD) [PMID 9685412, 9774460, 9852070, 10025951, 10075662, 17544369 and 1 more]; TRAF3 (BioGRID/HPRD) [PMID 9774460, 9852070, 10025951, 10635328]; TRAF5 (BIND/IntAct/BioGRID/HPRD) [PMID 9685412, 9774460, 9852070, 10075662, 17544369]; TRAF6 (BIND/IntAct/BioGRID/HPRD) [PMID 9685412, 9774460, 9852070, 10025951, 10075662, 10635328 and 9 more]; VAV3 (BioGRID) [PMID 19258703, 27507811].
TNFRSF11A is in a complex with SRC (CORUM) [PMID 10635328]; TRAF6 (CORUM) [PMID 10635328].